Disease: sclerosing cholangitis
Species: Homo sapiens
Database: Alliance of Genome Resources disease annotations
Description: Chronic inflammatory disease of the BILIARY TRACT. It is characterized by fibrosis and hardening of the intrahepatic and extrahepatic biliary ductal systems leading to bile duct strictures, CHOLESTASIS, and eventual BILIARY CIRRHOSIS.
Identifier: DOID:14268
Synonyms: fibrosing cholangitis; ISOLATED NEONATAL SCLEROSING CHOLANGITIS; Sclerosing Cholangiitides; Sclerosing Cholangiitis; Sclerosing Cholangitides
Parent terms: is a cholangitis
Child terms with annotated genes: primary sclerosing cholangitis (11)
Evidence codes: IAGP association of genotype and phenotype

Associated genes (1):
- DCDC2 (doublecortin domain containing 2): implicated, IAGP PMID:27319779; IAGP

Further genes annotated to more specific terms (11):
GNRHR HLA-DQB1 CFTR VDR DNASE1 VEGFA TNF KRT18 ABCB4 MIR155 MIR200B
